Gene list: MP:0000182 increased circulating LDL cholesterol level
Species: Mus musculus
Database: Enrichr library MGI Mammalian Phenotype 2017
Set type: genes associated with a phenotype

Genes (42):
- Ampd2 (adenosine monophosphate deaminase 2)
- Ap2a2 (adaptor-related protein complex 2, alpha 2 subunit)
- Apob (apolipoprotein B)
- Apobec1 (apolipoprotein B mRNA editing enzyme, catalytic polypeptide 1)
- Apoe (apolipoprotein E)
- Bbs4 (Bardet-Biedl syndrome 4)
- Bmal1 (basic helix-loop-helix ARNT like 1)
- Cdca8 (cell division cycle associated 8)
- Cebpa (CCAAT/enhancer binding protein alpha)
- Cpe (carboxypeptidase E)
- Cspg4 (chondroitin sulfate proteoglycan 4)
- Scp2 (sterol carrier protein 2, liver)
- Eps15 (EGFR pathway substrate 15)
- Gcgr (glucagon receptor)
- Gpr12 (G-protein coupled receptor 12)
- Ift140 (intraflagellar transport 140)
- Kcne3 (potassium voltage-gated channel, Isk-related subfamily, gene 3)
- Kif13b (kinesin family member 13B)
- Ldlr (low density lipoprotein receptor)
- Ldlrap1 (low density lipoprotein receptor adaptor protein 1)
- Lep (leptin)
- Lepr (leptin receptor)
- Lipa (lipase A, lysosomal acid type)
- Lrp6 (low density lipoprotein receptor-related protein 6)
- Mbtps1 (membrane-bound transcription factor peptidase, site 1)
- Mecp2 (methyl CpG binding protein 2)
- Mtor (mechanistic target of rapamycin kinase)
- Nos3 (nitric oxide synthase 3, endothelial cell)
- Nr1d1 (nuclear receptor subfamily 1, group D, member 1)
- Nr1h3 (nuclear receptor subfamily 1, group H, member 3)
- Pon1 (paraoxonase 1)
- Pon3 (paraoxonase 3)
- Reg3g (regenerating islet-derived 3 gamma)
- Samd4 (sterile alpha motif domain containing 4)
- Scarb1 (scavenger receptor class B, member 1)
- Serpina12 (serine (or cysteine) peptidase inhibitor, clade A (alpha-1 antiproteinase, antitrypsin), member 12)
- Sirt3 (sirtuin 3)
- Slc2a8 (solute carrier family 2, (facilitated glucose transporter), member 8)
- Slc3a1 (solute carrier family 3, member 1)
- Smyd2 (SET and MYND domain containing 2)
- Usp11 (ubiquitin specific peptidase 11)
- Ypel4 (yippee like 4)
